M12.14
Homo sapiens, BloodGen3 blood transcription modules

Module aggregate: A29
Method: co-expression across 16 blood transcriptome conditions

Genes (20):
CCR6, DAPP1, DCAF11, FAM177A1, FARSB, FLJ41423, GGA1, ITIH5, LILRB3, LOC389517, LOC643509, MGC16703, MSH3, ORC6, PDCD7, PDSS2, RN7SL1, ROCK2, SHCBP1, ZNF655
